Organism: Xenopus laevis
Source: Gene Ontology annotations
Aspect: molecular function
Evidence codes: IEA electronic annotation

Genes annotated directly: enables, IEA (4):
- grpel2.S (GrpE like 2, mitochondrial S homeolog)
- grpel2.L (GrpE like 2, mitochondrial L homeolog)
- grpel1.L (GrpE-like 1, mitochondrial L homeolog)
- bag2.S (BAG cochaperone 2 S homeolog)

GO term: adenyl-nucleotide exchange factor activity
Binds to and stimulates the hydrolysis and exchange of adenyl nucleotides by other proteins.
Identifier: GO:0000774
Parent terms: is a ATPase regulator activity
